Organism: Caenorhabditis elegans
Source: WormEnrichr library GO Cellular Component AutoRIF Predicted zscore
Set type: genes predicted for the term from their co-expression with genes already linked to it

Genes (200):
acy-1 acy-3 aex-3 agr-1 alg-1 apl-1 asd-2 atf-2 atgp-1 attf-4 B0198.3 B0228.6 B0353.1 bam-2 bug-1 C02B10.3 C05E11.3 C11E4.6 C29H12.6 C35E7.4 cdh-9 ceh-20 ceh-6 che-2 chts-1
clc-6 clc-8 col-121 col-76 cpna-5 daf-19 ddr-2 del-2 dep-1 dex-1 dip-2 dlg-1 dmd-6 dsh-1 dys-1 efn-2 egal-1 egl-19 egl-30 egl-44 eri-12 exc-5 exc-7 F07A5.4 F10G8.8
F11D5.1 F14B4.1 F14B8.5 F20D6.10 F25F8.1 F26E4.7 F26F12.3 F33G12.6 F42C5.9 F43B10.1 F47G4.4 F53B3.5 F54E4.3 F57A8.1 fhod-1 fln-2 fmi-1 fmil-1 frm-2 frm-3 frm-7 gid-2 gogo-1 hif-1 hlb-1
hsp-16.41 hsp-16.48 hsp-16.49 ifa-3 ikb-1 inx-5 jac-1 jmjd-3.1 jnk-1 jph-1 K02A6.3 K05F1.6 K09F5.6 kin-29 klc-2 kpc-1 ldb-1 lin-17 lin-59 lntl-1 lrch-1 ltd-1 M02E1.1 mab-20 madd-2
magi-1 magu-2 magu-4 mapk-15 max-1 mig-1 mig-10 mig-38 miz-1 nab-1 ncam-1 ncx-3 nhr-1 nhr-3 nhr-4 nhr-43 nhr-44 nlr-1 nrx-1 nsy-4 nurf-1 osg-1 pha-4 plx-2 pmk-3
pros-1 ptp-1 ptp-3 R03H10.2 R05G6.10 rgl-1 rgs-1 rhgf-2 rig-1 rig-3 rpm-1 rrc-1 rsf-1 sax-3 sdpn-1 sem-4 set-19 shn-1 slo-1 smp-1 snf-1 spc-1 spv-1 sup-12 sup-37
syd-1 syd-2 syd-9 syg-1 syg-2 T13H5.1 T14B1.1 T19C3.4 T19C4.1 T28D6.4 tag-278 tmc-2 toca-1 toe-4 tol-1 tsp-17 ttbk-7 ttx-1 ttyh-1 twf-2 uig-1 unc-112 unc-115 unc-14 unc-36
unc-44 unc-5 unc-53 unc-6 unc-70 unc-73 unc-83 vab-3 vab-9 W03G11.4 W06H8.6 wdr-62 Y39G10AR.11 Y43F8B.2 Y43F8C.3 Y64G10A.7 Y67D8C.9 Y97E10AR.1 zag-1 ZC190.4 ZC443.3 zfh-2 zfp-1 ZK287.1 zoo-1

Set: cytosol (GO:0005829)
